# regulation of calcium-mediated signaling

Organism: Canis lupus familiaris
Source: Gene Ontology annotations
Aspect: biological process
Evidence codes: IBA biological aspect of ancestor; IEA electronic annotation

Any process that modulates the frequency, rate or extent of calcium-mediated signaling, the process in which a cell uses calcium ions to convert an extracellular signal into a response.

Genes annotated directly (2):
- CMKLR1 (chemerin chemokine-like receptor 1): involved in, IBA; IEA
- SELENOK (selenoprotein K): involved in, IBA; IEA

Genes annotated directly: involved in, IEA (5):
BST1 GBP1 GPR143 JPT2 TMBIM4

Further genes annotated to more specific terms (40):
CD22, CDH13, CCL3, FKBP1B, SLA2, ATP2B4, NMUR1, PRNP, CIB1, SLC24A4, NEUROD2, DYRK2, GPR62, MYOZ2, ACTN3, FHL2, GRM5, EDN1, SPPL3, CALCR, CHP2, HOMER3, LRRK2, PDGFRA, C10orf71,
HAP1, IAPP, PDGFRB, CHERP, HTT, TREM2, GSK3B, EFHB, SLC9A1, INPP5A, PTPRC, LMCD1, CAMTA1, PTBP1, P2RX4

Identifier: GO:0050848
Synonyms: regulation of calcium-mediated signalling
Parent terms: is a regulation of intracellular signal transduction
Regulates: regulates calcium-mediated signaling
Child terms with annotated genes: negative regulation of calcium-mediated signaling (13); positive regulation of calcium-mediated signaling (26); regulation of calcineurin-mediated signaling (18); regulation of CAMKK-AMPK signaling cascade (2)
